Organism: Homo sapiens
Source: GeneSigDB
Tissue: Breast
Study organism: Human
Platform: multiple platforms
Source paper: PMID 19204204, SupplementaryTable41

Genes (142):
PRC1 KRT17 BLVRA CCNE1 CENPA CKS2 FGFR4 YBX3 RAB4B PTTG1 UBE2C ANLN VEGFD CD68 CDCA8 KIF13B MYB GPR160 ERBB2 RACGAP1 BUB1 AR SLC40A1 TCF7L1 GSTM3
GTPBP4 CAPN13 KRT19 TP53BP2 SCUBE2 COX6C NHERF1 BMERB1 BCL2A1 FOXA1 TMEM25 SFRP1 KRAS ID4 ACTR3B CCNB1 AURKA PIP BIRC5 BAG1 OGFRL1 GPSM2 MAPT GATA3 KIF2C
EXO1 AKT3 BTG3 CDKN1B CENPF CTPS1 CELSR1 TP53 MDM2 IGFBP2 CDC20 INPP4B ELAPOR1 DNAJC12 AGR2 LRIG1 ELOVL5 E2F1 CFLAR KRT14 GRB7 TMSB10 REEP6 FOXC1 NAT1
S100A11 SLC5A6 BCL11A CCND1 IGF1 TMEM45B KPNA1 NTN4 PHGDH XBP1 RARA PTEN KRT5 VAV3 CA12 CXXC5 CAMK2N1 HSPA14 ESR1 MYC SEMA3C MYBL2 TYMS SLC39A6 MMP11
HEXIM1 ACOT4 ATOSA S100A9 CTSV TCEAL1 ABCC3 CEP55 GSTM1 CLDN4 EPN3 PCNA RRM2 GALNT7 IGBP1 MIEN1 FZD7 MTFR2 TAP1 MELK MLPH CDH3 ASF1A RABEP1 CLDN7
SPDEF TOP2A S100A8 PGR KRT8 KRT18 TSPAN13 BCL2 DNALI1 EGFR MYO5C AVEN TK1 FBP1 MKI67 SLC7A6 CDC6

Signature: Breast_Parker09_161genes_IntrinsicGenes_RTPCR
Supplementary Table 4- Intrinsic List Rtcpr Long
